PMC9479196-Table 1.docx-0-TET2 TET2
Homo sapiens, Enrichr library Rummagene transcription factors

Study: PMC9479196
Set type: gene sets mined from supplementary tables of open-access papers
Resource: https://rummagene.com/

Genes (11):
CEBPB CTSV UTS2 NFKB1 CTSL SDHB CD274 APOE FGF21 EEF2K P2RX7
